Transcription factor: SERPINE1 (serpin family E member 1)
Species: Homo sapiens
Database: TransmiR v3, ChIP-seq

Level 1: binding at a predicted promoter (7):
- hsa-mir-6724-4
- hsa-mir-10396b
- hsa-mir-10401
- hsa-mir-6724-1
- hsa-mir-3648-1
- hsa-mir-6724-3
- hsa-mir-6724-2
